# cellular response to fibroblast growth factor stimulus

Organism: Homo sapiens
Source: Harmonizome dataset GO Biological Process Annotations
Set type: biological process
Association: gene-biological process associations from curated gene annotations
Measurement: association by literature curation

Any process that results in a change in state or activity of a cell (in terms of movement, secretion, enzyme production, gene expression, etc.) as a result of an fibroblast growth factor stimulus. (Gene Ontology, GO_0044344)

Genes (23):
- CCL2 (C-C motif chemokine ligand 2)
- CCL5 (C-C motif chemokine ligand 5)
- CD44 (CD44 molecule (IN blood group))
- COL1A1 (collagen type I alpha 1 chain)
- CPS1 (carbamoyl-phosphate synthase 1)
- CRIPTO (cripto, EGF-CFC family member)
- CXCL8 (C-X-C motif chemokine ligand 8)
- CYP11A1 (cytochrome P450 family 11 subfamily A member 1)
- DLL4 (delta like canonical Notch ligand 4)
- DSTYK (dual serine/threonine and tyrosine protein kinase)
- EGR3 (early growth response 3)
- HYAL1 (hyaluronidase 1)
- HYAL2 (hyaluronidase 2)
- ITGB1BP1 (integrin subunit beta 1 binding protein 1)
- LHX1 (LIM homeobox 1)
- NR4A1 (nuclear receptor subfamily 4 group A member 1)
- PAX6 (paired box 6)
- SETX (senataxin)
- SFRP1 (secreted frizzled related protein 1)
- SNAI2 (snail family transcriptional repressor 2)
- SNCA (synuclein alpha)
- STAR (steroidogenic acute regulatory protein)
- TBX1 (T-box transcription factor 1)

Link: http://amigo.geneontology.org/amigo/term/GO:0044344
